# lipid droplet

Organism: Homo sapiens
Source: Harmonizome dataset GO Cellular Component Annotations 2023
Set type: cellular component
Association: gene-cellular component associations from curated gene annotations
Measurement: association by literature curation

An intracellular non-membrane-bounded organelle comprising a matrix of coalesced lipids surrounded by a phospholipid monolayer. May include associated proteins. (Gene Ontology, GO_0005811)

Genes (83):
- ACSL3 (acyl-CoA synthetase long chain family member 3)
- PLIN1 (perilipin 1)
- PNPLA3 (patatin like domain 3, 1-acylglycerol-3-phosphate O-acyltransferase)
- SETSIP (SET like protein)
- ADIG (adipogenin)
- LSS (lanosterol synthase)
- CIDEC (cell death inducing DFFA like effector c)
- NSDHL (NAD(P) dependent 3-beta-hydroxysteroid dehydrogenase NSDHL)
- RSAD2 (radical S-adenosyl methionine domain containing 2)
- PLIN5 (perilipin 5)
- PLA2G4C (phospholipase A2 group IVC)
- CKAP4 (cytoskeleton associated protein 4)
- PNPLA4 (patatin like domain 4, phospholipase and triacylglycerol lipase)
- FIG4 (FIG4 phosphoinositide 5-phosphatase)
- FAAH2 (fatty acid amide hydrolase 2)
- OSBPL2 (oxysterol binding protein like 2)
- HSD17B13 (hydroxysteroid 17-beta dehydrogenase 13)
- RAB5C (RAB5C, member RAS oncogene family)
- TRAF6 (TNF receptor associated factor 6)
- RAP1B (RAP1B, member of RAS oncogene family)
- VCP (valosin containing protein)
- GIMAP7 (GTPase, IMAP family member 7)
- RAB18 (RAB18, member RAS oncogene family)
- AUP1 (AUP1 lipid droplet regulating VLDL assembly factor)
- RDH10 (retinol dehydrogenase 10)
- PLIN3 (perilipin 3)
- SET (SET nuclear proto-oncogene)
- LDAH (lipid droplet associated hydrolase)
- ABHD5 (abhydrolase domain containing 5, lysophosphatidic acid acyltransferase)
- CLDN11 (claudin 11)
- FAF2 (Fas associated factor family member 2)
- RAB40A (RAB40A, member RAS oncogene family)
- RAB40C (RAB40C, member RAS oncogene family)
- IRAK1 (interleukin 1 receptor associated kinase 1)
- VPS13A (vacuolar protein sorting 13 homolog A)
- CIDEB (cell death inducing DFFA like effector b)
- UBE2G2 (ubiquitin conjugating enzyme E2 G2)
- CTDNEP1 (CTD nuclear envelope phosphatase 1)
- ALDH3B2 (aldehyde dehydrogenase 3 family member B2)
- PLIN4 (perilipin 4)
- BSCL2 (BSCL2 lipid droplet biogenesis associated, seipin)
- PNPLA5 (patatin like domain 5, triacylglycerol lipase)
- HILPDA (hypoxia inducible lipid droplet associated)
- AIFM2 (AIF family member 2, ferroptosis suppressor)
- DHRS3 (dehydrogenase/reductase 3)
- TSC1 (TSC complex subunit 1)
- PNPLA2 (patatin like domain 2, triacylglycerol lipase)
- CYB5R3 (cytochrome b5 reductase 3)
- ARID4A (AT-rich interaction domain 4A)
- OR6C6 (olfactory receptor family 6 subfamily C member 6)
- HSD17B11 (hydroxysteroid 17-beta dehydrogenase 11)
- GAPDH (glyceraldehyde-3-phosphate dehydrogenase)
- RAB3GAP1 (RAB3 GTPase activating protein catalytic subunit 1)
- VPS13C (vacuolar protein sorting 13 homolog C)
- HSD3B7 (hydroxy-delta-5-steroid dehydrogenase, 3 beta- and steroid delta-isomerase 7)
- PLIN2 (perilipin 2)
- LPCAT2 (lysophosphatidylcholine acyltransferase 2)
- PNPLA1 (patatin like domain 1, omega-hydroxyceramide transacylase)
- LDAF1 (lipid droplet assembly factor 1)
- CES1P1 (carboxylesterase 1 pseudogene 1)
- CAV1 (caveolin 1)
- CES1 (carboxylesterase 1)
- SCCPDH (saccharopine dehydrogenase (putative))
- LPCAT1 (lysophosphatidylcholine acyltransferase 1)
- BCAP31 (B cell receptor associated protein 31)
- ABHD4 (abhydrolase domain containing 4, N-acyl phospholipase B)
- GIMAP2 (GTPase, IMAP family member 2)
- DGAT2 (diacylglycerol O-acyltransferase 2)
- RNF213 (ring finger protein 213)
- RAB7A (RAB7A, member RAS oncogene family)
- ZFYVE1 (zinc finger FYVE-type containing 1)
- ALOX15 (arachidonate 15-lipoxygenase)
- ANXA2 (annexin A2)
- ZW10 (zw10 kinetochore protein)
- EDA (ectodysplasin A)
- FABP4 (fatty acid binding protein 4)
- LIPE (lipase E, hormone sensitive type)
- ACSL4 (acyl-CoA synthetase long chain family member 4)
- C18orf32 (chromosome 18 open reading frame 32)
- EHD1 (EH domain containing 1)
- CIDEA (cell death inducing DFFA like effector a)
- SDR16C5 (short chain dehydrogenase/reductase family 16C member 5)
- G0S2 (G0/G1 switch 2)

Link: http://amigo.geneontology.org/amigo/term/GO:0005811
